Transcription factor: ZNF143 (zinc finger protein 143) (part 3 of 5)
Species: Homo sapiens
Database: UniBind robust binding sites
Method: ChIP-seq peaks with a well-placed motif match, within 1000 bases of a transcription start site; from most of the collection's experiments

Genes with a site, most supported first, continued:
ADPRHL1, ENSG00000233613, TFDP1, CDC16, UPF3A, TTC5, AL356019.1, AL355075.6, OSGEP, APEX1, PNP, ANG, RNASE4, ENSG00000259171, EGILA, RNASE1, ENSG00000259130, METTL17, SLC39A2, LOC101929718, NDRG2, AL161668.4, ARHGEF40, SUPT16H, LOC107984643,
CHD8, TOX4, RAB2B, METTL3, SALL2, TRAV13-1, TRAV27, TRD-AS1, ENSG00000259003, ENSG00000259054, ABHD4, AC243965.2, OXA1L, OXA1L-DT, MRPL52, LRP10, RBM23, ENSG00000237054, AJUBA, C14orf93, C14orf119, SLC7A8, RNF212B, BCL2L2, BCL2L2-PABPN1,
PABPN1, EFS, NGDN, AP1G2, DHRS4, DHRS4-AS1, DHRS4L1, DCAF11, IRF9, REC8, IPO4, AL136295.17, TM9SF1, ENSG00000288820, MDP1, ENSG00000260669, TGM1, RABGGTA, AL096870.6, AL096870.8, DHRS1, NOP9, CIDEB, LTB4R2, KHNYN,
CBLN3, STXBP6, NOVA1, NOVA1-DT, AL135878.1, PRKD1, ENSG00000287142, COCH, HEATR5A, HEATR5A-DT, AL352984.1, ARHGAP5, ENSG00000258655, NPAS3, AL161851.2, EGLN3, SPTSSA, EAPP, BAZ1A, BAZ1A-AS1, ENSG00000151327, PPP2R3C, PRORP, ENSG00000258790, PSMA6,
NFKBIA, INSM2, RALGAPA1, AL133304.3, NKX2-8, PAX9, FOXA1, SSTR1, SEC23A, SEC23A-AS1, TRAPPC6B, MIA2, MIA2-AS1, FBXO33, LOC105370460, ENSG00000258406, ENSG00000258828, DOCK11P1, DORIP1, ENSG00000258633, FKBP3, FANCM, LINC02303, MDGA2, LOC100422641,
RPL36AL, MGAT2, KLHDC1, KLHDC2, RN7SL3, ARF6, ENSG00000214900, SOS2, DMAC2L, MAP4K5, ATL1, NIN, PYGL, ENSG00000258711, AL358334.4, TRIM9, TMX1, ENSG00000258955, AL079307.2, ENSG00000258440, TXNDC16, GPR137C, STYX, ENSG00000258503, AL365295.1,
BMP4, GMFB, CGRRF1, GCH1, SOCS4, WDHD1, MAPK1IP1L, LGALS3, DLGAP5, ATG14, KTN1, KTN1-AS1, PELI2, AL138995.1, TMEM260, NAA30, ACTR10, TOMM20L, ENSG00000258658, DACT1, CCDC175, RTN1, PCNX4, PCNX4-DT, DHRS7,
PPM1A, AL049874.3, SIX1, MNAT1, CDC50B, PRKCH, PRKCH-AS1, PRKCH-AS2, HIF1A, ENSG00000258777, HIF1A-AS3, ENSG00000186369, AL390816.2, PPP2R5E, ENSG00000261242, SGPP1, SYNE2, ESR2, AL161756.1, MTHFD1, ENSG00000234911, ZBTB25, ZBTB1, HSPA2-AS1, ENSG00000289290,
PLEKHG3, SPTB, ENSG00000288779, CHURC1-FNTB, CHURC1, GPX2, RAB15, MAX, LINC02324, FUT8, ENSG00000276116, PALS1, ATP6V1D, EIF2S1, PIGH, ARG2, VTI1B, RDH11, AL133313.1, ZFP36L1, ENSG00000289626, ACTN1, ACTN1-DT, DCAF5, EXD2,
GALNT16, AL359317.1, CCDC177, SRSF5, ENSG00000259033, TTC9, TTC9-DT, ENSG00000259115, ENSG00000258689, MAP3K9, MAP3K9-DT, ENSG00000275630, PCNX1, AC004825.2, SIPA1L1, SIPA1L1-AS1, AC005993.1, AL392024.1, DPF3, RBM25, ENSG00000258813, PSEN1, PAPLN, ENSG00000252839, ENSG00000258376,
ENSG00000133961, ACOT2, ACOT4, ENSG00000288797, ACOT6, AC005225.2, PNMA1, MIDEAS, MIDEAS-AS1, PTGR2, ENSG00000258653, ZNF410, COQ6, FAM161B, BBOF1, ENTPD5, ALDH6A1, LIN52, ABCD4, SYNDIG1L, LTBP2, FCF1, AREL1, YLPM1, RPS6KL1,
PGF, EIF2B2, MLH3, NEK9, AL049780.2, TMED10, AL691403.2, AF111167.1, ENSG00000289340, FOS, ENSG00000259687, JDP2, ENSG00000259319, ENSG00000289918, BATF, FLVCR2, TGFB3, GPATCH2L, AC016526.4, ESRRB, ENSG00000258566, AF111169.3, IRF2BPL, AC007686.3, ZDHHC22,
AC007375.3, TMEM63C, ISM2, SPTLC2, NRXN3, ENSG00000259167, STON2, ENSG00000258743, AL049775.2, GALC, PTPN21, ZC3H14, EML5, TTC8, FOXN3, FOXN3-AS1, EFCAB11, ENSG00000259053, PSMC1, CALM1, LINC00642, LINC02317, ENSG00000287663, RPS6KA5, GPR68,
CCDC88C, CCDC88C-DT, PPP4R3A, ATXN3, CPSF2, NDUFB1, AL133240.1, SERPINA5, ENSG00000258615, SYNE3, C14orf132, AK7, ENSG00000259059, AL137786.2, LINC02299, LINC01550, BCL11B, AL132819.1, SETD3, CCNK, CCDC85C, AL160313.1, CYP46A1, EVL, DEGS2,
YY1, ENSG00000258982, SLC25A29, MIR345, BEGAIN, MIR770, MIR337, MIR665, ENSG00000223403, ENSG00000259023, ENSG00000258404, ENSG00000289049, PPP2R5C, ENSG00000259088, DYNC1H1, HSP90AA1, WDR20, MOK, ZNF839, ANKRD9, MIR4309, RCOR1, TRAF3, CDC42BPB, ENSG00000289207,
TNFAIP2, ENSG00000259717, ENSG00000289917, ENSG00000270705, AL161669.3, RPSAP5, KLC1, AL049840.4, PPP1R13B, PPP1R13B-DT, AL132712.1, KIF26A, ENSG00000258748, AL512357.1, ADSS1, SIVA1, AL583722.2, AKT1, ZBTB42, ENSG00000279140, CEP170B, PLD4, CLBA1, CDCA4, GPR132,
JAG2, NUDT14, ENSG00000257622, BTBD6, BRF1, PACS2, ENSG00000279495, CRIP2, TEDC1, TMEM121, IGHV4-80, IGHVIII-82, NIPA1, ENSG00000224078, SNORD115-13, UBE3A, GABRB3, FMN1, LOC105370759, AVEN, KATNBL1, NOP10, NUTM1, LPCAT4, GOLGA8B,
CSNK1A1P1, MEIS2, ENSG00000288808, Metazoa_SRP, SPRED1, RASGRP1, THBS1, SRP14, SRP14-DT, BMF, ENSG00000137843, INAFM2, RNA5SP392, CCDC9B, DISP2, ENSG00000289148, KNSTRN, IVD, BAHD1, CHST14, CCDC32, RMDN3, GCHFR, C15orf62, PPP1R14D,
SPINT1, SPINT1-AS1, RHOV, ENSG00000274798, VPS18, ENSG00000251161, CHAC1, AC020661.4, INO80, EXD1, CHP1, OIP5-AS1, NDUFAF1, RTF1, ITPKA, TYRO3, ENSG00000259838, MGA, MAPKBP1, JMJD7-PLA2G4B, JMJD7, AC020659.2, EHD4, PLA2G4E-AS1, PLA2G4F,
TMEM87A, GANC, ZNF106, SNAP23, HAUS2, LRRC57, ENSG00000285942, STARD9, ENSG00000260282, CDAN1, TTBK2, UBR1, TMEM62, CCNDBP1, AC068724.1, LOC124903478, MAPDA, LCMT2, TUBGCP4, ZSCAN29, TP53BP1, MAP1A, SERINC4, HYPK, WDR76,
GOLM2, ENSG00000289277, CTDSPL2, ENSG00000259595, SPG11, SORD, AC051619.6, GATM, AC025580.3, AFG2B, ENSG00000259354, SLC30A4, BLOC1S6, ENSG00000260170, AC090527.3, SQOR, LOC105370802, SLC12A1, MYEF2, CTXN2, CEP152, ENSG00000259700, MIR4716, DTWD1, FAM227B,
RLIMP3, USP8, TRPM7, LOC128092252, SPPL2A, RPL32P30, TIPE3, GLDN, AC020891.1, DMXL2, SCG3, MAPK6, LEO1, ENSG00000259712, BCL2L10, GNB5, ENSG00000259577, MYO5C, ATOSA, ENSG00000287500, ONECUT1, UNC13C, RAB27A, NEDD4, TCF12,
ENSG00000285253, TCF12-DT, CGNL1, AC018904.2, ADAM10, ENSG00000286897, MYO1E, FAM81A, GTF2A2, AC037433.1, ANXA2, RORA, AC009560.1, VPS13C, ENSG00000259251, TLN2, TPM1, ENSG00000259498, LACTB, RPS27L, RAB8B, CA12, USP3, DAPK2, PPIB,
CSNK1G1, PCLAF, ENSG00000259316, ZNF609, OAZ2, PIF1, PLEKHO2, ENSG00000249240, ANKDD1A, MTFMT, AC013553.3, PDCD7, IGDCC3, DPP8, HACD3, AC011939.2, DENND4A, RAB11A, DIS3L, DIS3L-AS1, TIPIN, AAGAB, IQCH, C15orf61, IQCH-AS1,
SKOR1-AS1, PIAS1, CLN6, ENSG00000260007, FEM1B, ENSG00000260657, ANP32A, ENSG00000259286, SPESP1, SPESP1-NOX5, EWSAT1, ENSG00000245750, TLE3, LARP6, THAP10, LRRC49, THSD4, CT62, NR2E3, ENSG00000260173, GRAMD2A, PKM, PARP6, ARIH1, ENSG00000261423,
BBS4, HIGD2B, AC103874.1, NEO1, ENSG00000259650, HCN4, NPTN, CD276, INSYN1, STOML1, PML, CCDC33, CCDC33-AS1, AC090826.2, LOC124900366, ENSG00000260103, AC012435.3, ARID3B, CLK3, AC100835.1, EDC3, MIR4513, ULK3, SCAMP2, FAM219B,
SCAMP5, PRMT2IP, COMMD4, NEIL1, ENSG00000275645, MAN2C1, ENSG00000260274, AC105137.2, PTPN9, SNUPN, SNX33, CIMAP1C, LOC101929408, TMEM266, ETFA, ISL2, SCAPER, LINGO1, LINGO1-AS2, ENSG00000290666, ENSG00000259562, CRABP1, IREB2, PSMA4, CHRNA5,
CHRNB4, ADAMTS7, CTSH, ANKRD34C, ANKRD34C-AS1, TMED3, MINAR1, RNU6-667P, ST20-MTHFS, ENSG00000288604, ZFAND6, FAH, ARNT2, ARNT2-DT, ENSG00000270919, MIR5572, ABHD17C, CEMIP, MESD, TLNRD1, ENSG00000277782, IL16, STARD5, LOC105370921, MEX3B,
EFL1, SAXO2, AP3B2, SNHG21, AC105339.6, WHAMM, RAMAC, TM6SF1, AC024270.5, HDGFL3, SH3GL3, ADAMTSL3, TUBAP4, WDR73, NMB, ZNF592, ENSG00000285667, PDE8A, ENSG00000291212, AKAP13, MIR7706, MIR1276, ENSG00000259195, DET1, ENSG00000173867,
ISG20, RNU7-195P, POLG, POLG-DT, POLGARF, ENSG00000279708, MIR9-3HG, AC133637.2, LOC105371031, TICRR, KIF7, MESP2, ARPIN, ARPIN-AP3S2, ZNF710, SEMA4B, TTLL13, ENSG00000261147, NGRN, ENSG00000275674, CRTC3, MAN2A2, UNC45A, RCCD1, PRC1,
VPS33B, VPS33B-DT, AC068831.6, ENSG00000284946, SLCO3A1, FAM174B, ENSG00000258741, AC106028.2, AC106028.4, ENSG00000272888, ENSG00000289200, CHD2, MIR3175, RGMA, ENSG00000288991, ENSG00000258754, AC012409.1, NR2F2, ENSG00000259275, LINC02253, AC015722.1, AC022523.1, LINC02351, IGF1R, ENSG00000259424,
AC118658.1, TTC23, LRRC28, MEF2A, LYSMD4, ADAMTS17, SPATA41, LINS1, ASB7, ALDH1A3-AS1, LRRK1, SELENOS, PCSK6, ENSG00000289271, LINC02348, TARS3, POLR3K, SNRNP25, RHBDF1, ENSG00000278995, MPG, NPRL3, HBAP1, ARHGDIG, AXIN1,
MRPL28, PGAP6, RPL23AP5, NME4, MIR5587, ENSG00000282907, PIGQ, METTL26, MCRIP2, RHOT2, WDR24, Z92544.2, FBXL16, ENSG00000279255, METRN, HAGHL, CIAO3, RPUSD1, CHTF18, LMF1, TPSP2, UBE2I, AC120498.9, BAIAP3, PERCC1,
ENSG00000279930, TELO2, IFT140, ENSG00000261732, ENSG00000278987, IGFALS, HAGH, FAHD1, MSRB1, RPS2, ENSG00000255198, ENSG00000255513, SNORA78, TBL3, ENSG00000277602, NOXO1, SYNGR3, ZNF598, NHERF2, RAB26, TRAF7, SNORD60, SNHG19, ENSG00000281010, MLST8,
PGP, E4F1, DNASE1L2, AC009065.1, ABCA3, ABCA17P, CCNF, AC106820.3, TEDC2, ENSG00000260874, TEDC2-AS1, TBC1D24, ATP6V0C, ENSG00000259784, CEMP1, MIR3178, ENSG00000215154, LOC652276, ENSG00000260565, PRSS27, PRSS22, AC003965.2, FLYWCH2, ENSG00000289222, KREMEN2,
PKMYT1, AC004233.3, ENSG00000289281, CLDN9, BICDL2, MMP25, LOC124900372, AC108134.3, ZNF205, ZNF200, NAA60, ENSG00000263212, IFT38, SLX4, TRAP1, ADCY9, LOC105371062, AC023830.3, NUDT16L1, ZNF500, AC020663.2, SMIM22, ROGDI, PPL, ALG1,
NAGPA, C16orf89, ENSG00000260338, ENSG00000260289, CARHSP1, CARHSP1-DT, USP7, HAPSTR1, EMP2, NUBP1, ENSG00000289073, DEXI, AC007220.2, RMI2, SOCS1, LITAF, SNN, ZC3H7A, AC010654.1, ENSG00000241641, ENSG00000259899, CPPED1, SHISA9, MRTFB, AC130650.2,
MIR193BHG, MIR365A, LINC02130, ENSG00000279620, TMC7, ENSG00000260430, ITPRIPL2, ENSG00000261427, ENSG00000261759, TMC5, GDE1, VPS35L, KNOP1, IQCK, GPRC5B, GPR139, ACSM3, LYRM1, LDAF1, DNAH3, CRYM, ABCA15P, MIR3680-1, METTL9, OTOA,
PDZD9, AC009019.2, CDR2, CDR2-DT, USP31, SCNN1B, COG7, LOC124903667, PALB2, DCTN5, LINC01567, ARHGAP17, ENSG00000260714, LINC02175, LCMT1-AS2, NSMCE1, NSMCE1-DT, IL4R, AC106739.1, GSG1L, XPO6, APOBR, SGF29, AC020765.2, ATXN2L,
AC145285.6, TUFM, SH2B1, AC133550.3, ENSG00000205534, ENSG00000279583, MIR3680-2, KIF22, AC009133.4, MAZ, AC009133.2, ENSG00000280607, PAGR1, ENSG00000281348, MVP, ENSG00000238045, CDIPT, CDIPTOSP, AC120114.2, SEZ6L2, ASPHD1, DOC2A, TLCD3B, LOC112694756, PPP4C,
YPEL3-DT, AC012645.4, GDPD3, MAPK3, CORO1A, SMG1P5, ENSG00000273724, CD2BP2, ENSG00000260219, ZNF48, SEPHS2, RNU7-61P, ZNF768, ENSG00000278922, ZNF747, ZNF764, ZNF688, AC002310.2, ZNF689, ENSG00000289491, ENSG00000288983, RNU6-1043P, PHKG2, ZNF629, MIR762HG,
MIR4519, ORAI3, ENSG00000261487, SETD1A, HSD3B7, STX4, ZNF668, AC135050.4, ZNF646, BCKDK, AC009088.3, PRSS8, FUS, PYCARD, PYCARD-AS1, AC026471.3, KRABD5, RARRES2P5, ENSG00000260341, AC018558.2, SHCBP1, VPS35, ORC6, MYLK3, ENSG00000260782,
HDIP1, GPT2, DNAJA2, DNAJA2-DT, LONP2, SIAH1, LOC105371240, ZNF423, HEATR3, ENSG00000259843, TENT4B, BRD7, AC007493.2, NOD2, MPHOSPH10P1, ENSG00000261804, AC007342.1, AKTIP, AC007491.1, ENSG00000245694, LPCAT2, ENSG00000261439, MIR3935, ENSG00000279764, AC009102.2,
AMFR, OGFOD1, NUDT21, BBS2, MT1X, ENSG00000259827, NLRC5, CPNE2, ENSG00000260148, RSPRY1, PSME3IP1, ARL2BP, PLLP, POLR2C, CCDC102A, ADGRG1, KATNB1, KIFC3, LOC388282, CNGB1, MMP15, CFAP20, ENSG00000260927, GINS3, AC009118.2,
SETD6, ENSG00000289004, SLC38A7, ENSG00000259846, CDH11, BEAN1, ENSG00000260851, TK2, AC010542.4, CKLF, CKLF-CMTM1, CMTM4, DYNC1LI2, DYNC1LI2-DT, PDP2, CES4A, ENSG00000289415, CBFB, MATCAP1, E2F4, ENSG00000280163, FHOD1, SLC9A5, PLEKHG4, HSD11B2,
AC009061.1, ATP6V0D1, ATP6V0D1-DT, RIPOR1, AC027682.6, AC027682.5, AC027682.4, CARMIL2, ENKD1, C16orf86, GFOD2, PSKH1, PSMB10, ENSG00000261884, SLC12A4, DPEP2NB, AC020978.4, ENSG00000279649, SLC7A6OS, PRMT7, RNU4-30P, AC126773.6, CDH3, CDH3-AS1, UTP4,
CHTF8, DERPC, NIP7, COG8, NFAT5, MIR1538, NQO1, NQO1-DT, NOB1, WWP2, PDXDC2P-NPIPB14P, PDXDC2P, ENSG00000290709, AARS1, DDX19B, ENSG00000260537, DDX19A, DDX19A-DT, COG4, SF3B3, MTSS2, ENSG00000260156, ENSG00000261348, ZNF19, ATXN1L,
ZNF821, DHODH, DHX38, TXNL4B, PMFBP1, ENSG00000279591, RPSAP56, AC009053.2, PDPR2P, RFWD3, TMPOP2, FA2H, ZNRF1, LDHD, CTRB1, ENSG00000240338, LOC100506281, BCAR1, AC009054.2, AC009163.4, TMEM170A, ENSG00000261717, TMEM231, ADAT1, KARS1,
ENSG00000166848, MON1B, NUDT7, ENSG00000261776, WWOX, RPS3P7, AC027279.1, MAF, LINC01229, MAFTRR, DYNLRB2, ENSG00000259867, CDYL2, ATMIN, ENSG00000260213, GCSH, ENSG00000260643, ENSG00000284512, PKD1L2, AC009148.1, GAN, ENSG00000289067, CMIP, AC099524.1, ENSG00000289733,
ENSG00000197943, MPHOSPH6, ENSG00000261029, MLYCD, OSGIN1, HSDL1, DNAAF1, TAF1C, ATP2C2, ATP2C2-AS1, ENSG00000261471, COTL1, KLHL36, USP10, CRISPLD2, AC025280.1, ZDHHC7, KIAA0513, MIR5093, GSE1-AS1, GSE1, RN7SL381P, GINS2, CLMB, COX4I1,
EMC8, ENSG00000289932, ENSG00000269667, LINC01082, LINC00917, FOXF1, FENDRR, LINC02188, C16orf95, C16orf95-DT, FBXO31, MAP1LC3B, AC105429.1, ZCCHC14, ZCCHC14-DT, JPH3, LOC124903750, ENSG00000260498, AC126696.1, MIR6775, ENSG00000260443, AC138512.1, ZNF469, ZFPM1, MIR5189,
IL17C, CYBA, MVD, SNAI3-AS1, SNAI3, RNF166, CTU2, ENSG00000224888, PIEZO1, APRT, GALNS, TRAPPC2L, CBFA2T3, ENSG00000256982, AC135782.3, CDH15, SLC22A31, ANKRD11, ANKRD11-AS2, LOC128462377, RNU6-430P, ENSG00000197912, DPEP1, CHMP1A, SPATA33,
SPATA2L, VPS9D1-AS1, ZNF276, SPIRE2, ENSG00000267048, MC1R, TUBB3, CENPBD1P, AFG3L1P, URAHP, ENSG00000262708, TLCD3A, AC144836.1, MYO1C, PITPNA, RPA1, SMYD4, AC099684.3, RTN4RL1, DPH1, MIR212, MIR132, AC006435.1, SAMD11P1, ENSG00000272911,
CCDC92B, RAP1GAP2, RAP1GAP2-AS1, TRPV3, CTNS, SHPK, ENSG00000262304, RPL21P125, EMC6, TAX1BP3, P2RX5, P2RX5-TAX1BP3, NCBP3, CAMKK1, ATP2A3, ZZEF1, CYB5D2, ANKFY1, UBE2G1, SPNS2, MYBBP1A, SMTNL2, PELP1, RPS12P29, PELP1-DT,
ARRB2, GLTPD2, RN7SL784P, CHRNE, PFN1, SPAG7, AC004771.4, CAMTA2, AC004771.3, ENSG00000262678, ZFP3, ZFP3-DT, ZNF594, ZNF594-DT, C1QBP, WSCD1, TXNDC17, KIAA0753, LOC122526780, ENSG00000215067, RNASEK, ENSG00000267047, ENSG00000267532, BCL6B, SLC16A13,
SLC16A11, ASGR1, MIR324, ELP5, CTDNEP1, SLC2A4, TMEM95, TNK1, PLSCR3, TMEM102, SENP3, SNORA48, MPDU1, MPDU1-AS1, SHBG, FXR2, SAT2, ENSG00000288748, ENSG00000288929, CHD3, RNF227, ENSG00000279174, ENSG00000214999, ALOX12B, MIR4314,
PER1, VAMP2, MIR4521, BORCS6, ENSG00000271002, LINC00324, KRABD2, AC135178.4, RPL26, ENSG00000263809, ENSG00000288750, NDEL1, PIK3R5, PIK3R5-DT, NTN1, LOC101928266, CFAP52, STX8, GLP2R, AC015908.4, AC015908.2, ZNF18, ENSG00000289910, MAP2K4, RPL21P122,
ELAC2, AC005304.1, COX10, COX10-DT, AC005224.1, HS3ST3B1, PMP22, CDRT4, ADORA2B, NCOR1, PIGL, ENSG00000239203, LRRC75A, ZNF287, MPRIP, AC104024.4, ENSG00000225442, FLCN, ENSG00000264187, COPS3, NT5M, RASD1, RAI1, DRC3, TOM1L2,
GID4, ATPAF2, DRG2, MIEF2, SMCR8, TOP3A, SHMT1, EVPLL, ENSG00000154874, ENSG00000291090, SLC5A10, SACK1G, B9D1, AC124066.1, MAPK7, SLC47A1, ALDH3A2, AC115989.1, AKAP10, DHRS7B, TMEM11, TMEM11-DT, ENSG00000289453, MAP2K3, KCNJ12,
AC068418.1, WSB1, MIR4522, LINC03146, ENSG00000266728, LYRM9, ENSG00000266202, TMEM97, VTN, SLC46A1, AC015917.2, H3P41, SLC13A2, UNC119, PROCA1, TLCD1, NEK8, TRAF4, AC010761.2, AC010761.4, AC010761.5, ENSG00000264066, MIR451B, MIR144, MIR4732,
MIR451A, FLOT2, AC024267.6, SEZ6, MYO18A, TAOK1, AC068025.1, MIR4523, ABHD15, TP53I13, ENSG00000290082, AC104564.3, ANKRD13B, AC104564.4, ENSG00000263370, LOC124900394, NSRP1, AC104984.2, hsa-mir-423, MIR423, MIR3184, BLMH, CPD, CRLF3, TEFM,
RNF135, AC138207.4, NF1, MIR4733HG, MIR4733, ENSG00000278977, MIR193A, AC003101.2, COPRS, LRRC37B, ENSG00000264300, ENSG00000277511, RHOT1, LNCMB1, RHBDL3, C17orf75, CDK5R1, AC079336.1, AC079336.4, ENSG00000279781, MYO1D, MYO1D-DT, TMEM98, TMEM132E, TMEM132E-DT,
LIG3, RFFL, RAD51D, ENSG00000267321, PEX12, RASL10B, MIR6779, FBXO47, LRRC37A11P, ENSG00000266013, ENSG00000280177, RPL19, ENSG00000265460, MED1, STARD3, TCAP, ERBB2, MIEN1, GRB7, GSDMB, GSDMA, MIR6884, SNORD124, THRA, NR1D1,
MSL1, WIPF2, ENSG00000278918, CCR7, KRT13, KRT15, KRT19, KRT9, ENSG00000278954, EIF1, HAP1, JUP, P3H4, NT5C3B, ODAD4, CNP, NKIRAS2, DNAJC7, C17orf113, KCNH4, GHDC, STAT5A, STAT5B, STAT3, CAVIN1,
NAGLU, ENSG00000266929, MLX, PSMC3IP, AC067852.5, TUBG1, RETREG3, PLEKHH3, AC100793.2, EZH1, VPS25, BECN1, PSME3, MIR6781, PTGES3L-AARSD1, RUNDC1, PTGES3L, RPL27, IFI35, RND2, TMEM106A, ENSG00000279602, LINC00910, DHX8, ETV4,
WHSC1L2P, DUSP3, MPP3, MPP2, PYY, LSM12, G6PC3, HDAC5, UBTF, ENSG00000288877, ENSG00000267691, ENSG00000267750, SLC25A39, LOC124904009, GPATCH8, CCDC43, ENSG00000279879, KIF18B, ENSG00000267334, AC015936.2, MIR6784, PLCD3, ACBD4, HEXIM1, AC142472.1,
HEXIM2-AS2, ENSG00000233483, ENSG00000267278, MAP3K14, GOSR2, ENSG00000261886, ENSG00000262633, ENSG00000262879, ITGB3, ENSG00000259753, OSBPL7, LRRC46, MRPL10, SCRN2, SP6, SP2, ENSG00000264920, ENSG00000263798, PRR15L, NFE2L1, NFE2L1-DT, CBX1, SKAP1-AS2, HOXB5, HOXB6,
HOXB7, HOXB9, LINC03057, ENSG00000244649, HOXB13, TTLL6, UBE2Z, ENSG00000248278, ENSG00000251461, RNU6-826P, PHOSPHO1, FLJ40194, MIR6129, ZNF652, ZNF652-AS1, NGFR, MIR6165, AC006487.2, SPOP, SLC35B1, AC015795.1, AC027801.1, DLX4, AC009720.1, ITGA3,
PICART1, PDK2, AC002401.4, SAMD14, PPP1R9B, H1-9P, COL1A1, ENSG00000249406, XYLT2, MRPL27, EME1, LRRC59, ACSF2, MYCBPAP, AC021491.1, ABCC3, ANKRD40, ANKRD40CL, MIR8059, AC091062.1, TOB1, TOB1-AS1, AC005920.4, AC005920.1, AC005920.3,
SPAG9, NME2, ENSG00000263125, PCTP, ANKFN1, NOG, DGKE, C17orf67, TRIM25, AC015912.3, AKAP1, AKAP1-DT, AC007114.2, MSI2, ENSG00000286732, ENSG00000279281, LOC101927557, MRPS23, CUEDC1, AC015813.4, VEZF1, ENSG00000280233, AC015813.1, TSPOAP1-AS1, MIR142HG,
RNF43, ENSG00000285897, ENSG00000266561, RNVU1-34, PPM1E, PRR11, SKA2, YPEL2, MIR4729, RNU6-450P, NDUFB8P2, TUBD1, RPS6KB1, TBC1D3P1-DHX40P1, LOC105371848, HEATR6, ENSG00000267416, USP32, ENSG00000213228, APPBP2, ENSG00000259349, PPM1D, BCAS3, TBX2, AC005746.2,
ENSG00000267280, TBX4, BRIP1, INTS2, MED13, ENSG00000289293, ENSG00000239809, METTL2A, TLK2, MRC2, LOC107985020, AC005821.2, MARCHF10, MARCHF10-DT, TANC2, AC005972.3, LOC105371856, CYB561, ENSG00000264813, KCNH6, ENSG00000270587, MAP3K3, STRADA, ENSG00000125695, CCDC47,
DDX42, PSMC5, FTSJ3, SMARCD2, TCAM1P, GH2, CSHL1, PRR29, ERN1, ENSG00000289957, SNORD104, SNHG25, SNORA50C, ENSG00000281311, TEX2, ARHGAP27P1-BPTFP1-KPNA2P3, MIR6080, AMZ2P1, GNA13, RGS9, AXIN2, CEP112, PRKCA, ENSG00000289587, CACNG4,
ENSG00000289877, BPTF, ENSG00000279880, C17orf58, ENSG00000237854, LOC124904048, ENSG00000291214, SLC16A6, ARSG, MIR635, WIPI1, PRO1804, ABCA5, SOX9, SOX9-AS1, ENSG00000227036, SLC39A11, SSTR2, ENSG00000264860, VCF1, MTNAP1, CDC42EP4, LINC00469, AC125421.2, RPL38,
GPR142, RNA5SP448, GPRC5C, RAB37, NHERF1, ENSG00000266036, MIR3615, FDXR, USH1G, OTOP2, HID1, CDR2L, ATP5PD, KCTD2, SLC16A5, ARMC7, JPT1, SUMO2, MRPS7, GGA3, MIF4GD, MIF4GD-DT, GRB2, MIR3678, CASKIN2,
TSEN54, LLGL2, SMIM5, RECQL5, SAP30BP, ITGB4, GALK1, AC087289.1, AC087289.5, TRIM47, TRIM65, AC087289.2, MRPL38, ACOX1, TEN1, TEN1-CDK3, CDK3, EVPL, SRP68, RNF157, UBALD2, SPHK1, RHBDF2, CYGB, AC015802.5,
LOC122455342, MXRA7, JMJD6, METTL23, MGAT5B, SEC14L1, SNHG20, SCARNA16, MIR6516, LOC400622, TMC6, TMC8, SYNGR2, TK1, AFMID, ENSG00000279886, LINC01993, SOCS3, SOCS3-DT, PGS1, CYTH1, TIMP2, ENSG00000279339, LGALS3BP, LINC01978,
TBC1D16, AC100791.3, AC116025.2, CCDC40, GAA, SLC26A11, SGSH, RNF213, BAIAP2, MIR1250, AC115099.1, LMTK1, PVALEF, CEP131, TEPSIN, NDUFAF8, ENSG00000279187, SLC38A10, TMEM105, RENO1, ENSG00000263154, AC110285.5, ACTG1, ENSG00000289182, AC139149.1,
FSCN2, FAAP100, MIR6786, AC139530.1, ENSG00000262660, MRPL12, SLC25A10, MCRIP1, P4HB, ARHGDIA, ANAPC11, ALYREF, MAFG, MILIP, PYCR1, ASPSCR1, RAC3, DUS1L, FASN, AC129510.1, SLC16A3, CSNK1D, ENSG00000287737, AC132872.1, LINC01970,
HEXD, OGFOD3, WDR45B, ENSG00000279613, MIR4525, FN3KRP, ENSG00000263063, FN3K, ZNF750, USP14, LINC01925, CLUL1, TYMS, ENSG00000176912, AP001178.1, ENOSF1, EMILIN2, ENSG00000289061, MYL12A, AP005329.3, MYL12B, MYL12-AS1, AP002478.2, LINC00667, ENSG00000264575,
AP001496.2, ZBTB14, RAB12, TWSG1, TWSG1-DT, AP001033.3, PPP4R1, ENSG00000263627, RAB31, APCDD1, ENSG00000264714, MIR7153, GNAL, CHMP1B, MPPE1, AP001269.4, IMPA2, ANKRD62, LOC100533852, AP005264.1, AFG3L2, PRELID3A, PSMG2, SPIRE1, CEP76,
PTPN2, SEH1L, ENSG00000267656, ENSG00000267239, LDLRAD4, MC5R, CYP4F35P, AP005121.2, ROCK1, GREB1L, SNRPD1, ABHD3, MIB1, GATA6, GATA6-AS1, AC027449.1, CABLES1, AC011731.1, RMC1, LAMA3, TTC39C, TTC39C-AS1, ENSG00000279332, CABYR, OSBPL1A,
SS18, TAF4B, KCTD1, AQP4-AS1, AQP4, DSC2, ENSG00000265888, DSC1, LRRC37A7P, ENSG00000289064, GAREM1, LOC112268208, CCDC178, NOL4, ENSG00000289867, MAPRE2, ZNF397, ZSCAN30, ZNF271P, AC011815.1, ZNF396, RPRD1A, ELP2, SLC39A6, ENSG00000288917,
MOCOS, COSMOC, FHOD3, ENSG00000279543, CELF4, LOC124904288, MIR924HG, PIK3C3, SETBP1, SETBP1-DT, ARK2N, ARK2C, LOXHD1, IER3IP1, ENSG00000267228, MIR4527, SMAD2, ENSG00000286583, ENSG00000279629, SMAD7, CXXC1, ME2, SMAD4, ENSG00000289868, MEX3C,
MIR4529, NARS1, ATP8B1-AS1, NEDD4L, LMAN1, CCBE1, AC010776.2, PMAIP1, RELCH, PIGN, TNFRSF11A, KDSR, KDSR-DT, VPS4B, SERPINB8, LOC105372165, ENSG00000264845, RTTN, LOC105372180, SOCS6, CBLN2, CYB5A, ZNF407, ZNF407-AS1, PTGR3,
TSHZ1, ZNF516-AS1, ENSG00000266256, ENSG00000266312, MBP, NFATC1, KCNG2, SLC66A2, AC114341.2, HSBP1L1, ADNP2, PLPP2, SPMAP2, C2CD4C, SHC2, GZMM, BSG, ENSG00000267751, HCN2, ENSG00000267036, FGF22, RNF126, AC004156.1, FSTL3, PALM,
MISP, ENSG00000267530, LOC101928450, PTBP1, R3HDM4, ARID3A, GRIN3B, AC004528.1, ABCA7, ENSG00000279753, GPX4, MIDN, CIRBP, CIRBP-AS1, PWWP3A, GAMT, PLK5, AC027307.1, ADAMTSL5, UQCR11, ENSG00000267059, TCF3, ONECUT3, ATP8B3, KLF16,
ABHD17A, CSNK1G2, BTBD2, AP3D1, PLEKHJ1, SF3A2, MIR6789, OAZ1, ENSG00000273734, LINGO3, AC005258.2, SPPL2B, LSM7, GADD45B, AC092068.2, MIR7850, GNG7, SGTA, ZNF555, ENSG00000267063, ZNF57, AC119403.1, ZNF77, ENSG00000288906, TLE6,
TLE2, GNA11, GNA15, NFIC, DOHH, FZR1, MFSD12, AC005786.2, HMG20B, CACTIN, TJP3, MATK, DAPK3, EEF2, PIAS4, MAP2K2, YJU2, ENSG00000280247, STAP2, AC104521.1, MPND, AC007292.2, CHAF1A, UBXN6, AC011498.1,
HDGFL2, PLIN5, TIPE1, MYDGF, MIR7-3HG, MIR7-3, PLIN3, UHRF1, LOC105372253, PTPRS, TINCR, NRTN, FUT3, CAPS, AC104532.2, RFX2, MLLT1, ACER1, CLPP, AC011491.3, ALKBH7, SLC25A23, CRB3, TNFSF9, MIR6791,
SH2D3A, VAV1, INSR, ENSG00000267952, ZNF358, MCOLN1, ENSG00000268614, MIR6792, TRAPPC5, RPL21P129, PRR36, LRRC8E, ELAVL1, ENSG00000289255, CD320, KANK3, ANGPTL4, MARCHF2, HNRNPM, ENSG00000279827, ENSG00000267332, ZNF699, ZNF266, ENSG00000287275, ZNF562,
ENSG00000196605, FBXL12, UBL5, COL5A3, DNMT1, MRPL4, TYK2, CDC37, MIR1181, KEAP1, ATG4D, KRI1, AP1M2, SLC44A2, ILF3, ILF3-DT, DNM2, MIR638, YIPF2, TIMM29, LDLR, SPC24, ENSG00000267082, ANGPTL8, ENSG00000267174,
RAB3D, TMEM205, PLPPR2, EPOR, MIR7974, ZNF653, ENSG00000267477, ECSIT, ELOF1, ZNF833P, ZNF823, ENSG00000220949, ZNF441, ZNF491, AC008543.5, ZNF440, ZNF700, ENSG00000267179, ZNF433, ZNF433-AS1, ZNF20, ENSG00000213297, ZNF625, ZNF136, ZNF442,
ZNF799, ENSG00000268744, ZNF709, ENSG00000269755, ENSG00000196826, ZNF564, ZNF791, ZNF490, MAN2B1, WDR83, AC018761.4, AC010422.2, GNG14, TNPO2, HOOK2, MIR5684, RNASEH2A, RTBDN, MAST1, CALR, GADD45GIP1, DAND5, ENSG00000279044, TRMT1, NACC1,
STX10, IER2, AC011446.3, MRI1, ZSWIM4, ENSG00000267519, MIR181D, MIR181C, DCAF15, RFX1, AC022098.4, IL27RA, AC022098.2, PALM3, MISP3, MIR1199, ENSG00000141858, LOC124904642, ASF1B, ADGRL1-AS1, ENSG00000267147, ENSG00000266913, DDX39A, GIPC1, DNAJB1,
ADGRE3, ZNF333, SLC1A6, SYDE1, AKAP8L, PGLYRP2, ENSG00000269516, AC093072.1, CYP4F8, OR10H1, POLRMTP2, CYP4F11, TPM4, ENSG00000279198, RAB8A, CIB3, AP1M1, AC020911.3, KLF2, AC020917.2, EPS15L1, ENSG00000289330, CHERP, AC008764.6, SLC35E1,
LOC105372295, ENSG00000279748, TMEM38A, SMIM7, ENSG00000268790, SIN3B, HAUS8, MYO9B, AC020913.1, USE1, OCEL1, NR2F6, ANKLE1, DDA1, ANO8, GTPBP3, CCDC194, BST2, BISPR, TMEM221, SLC27A1, UNC13A, MAP1S, FCHO1, B3GNT3,
CCDC124, ENSG00000273654, RPS18P13, MAST3, PIK3R2, ENSG00000268173, IFI30, RAB3A, AC005759.1, PDE4C, IQCN, LSM4, RN7SL513P, PGPEP1, GDF15, MIR3189, SSBP4, ISYNA1, ELL, KXD1, UBA52, REX1BD, CRTC1, COPE, DDX49,
HOMER3, ENSG00000269019, SUGP2, ARMC6, ENSG00000064489, RFXANK, ENSG00000213999, BORCS8, TSSK6, NDUFA13, ENSG00000258674, GMIP, ATP13A1, ZNF101, ZNF14, ZNF253, ZNF93, ZNF682, ZNF737, ZNF714, ZNF708, ZNF493, ZNF429, ZNF43, ZNF257,
ZNF724, ZNF675, RPSA2, ZNF726, ZNF254, AC092279.1, RNA5SP470, UQCRFS1, UQCRFS1-DT, VSTM2B-DT, PLEKHF1, C19orf12, ENSG00000289030, CCNE1, URI1, ZNF536, AC005597.1, TSHZ3, ENSG00000267662, LINC02841, AC074139.1, ENSG00000288790, DPY19L3, DPY19L3-DT, PDCD5,
ANKRD27, RGS9BP, CEP89, FAAP24, RHPN2, WDR88, ENSG00000289378, AC008738.1, CEBPA, CEBPA-DT, CEBPG, ENSG00000277013, ENSG00000289539, WTIP, ENSG00000269811, ENSG00000279971, ZNF792, GRAMD1A, ENSG00000269303, SCN1B, HPN, LOC124904701, FXYD3, LGI4, FXYD5,
LSR, USF2, MAG, ENSG00000289845, FFAR1, FFAR2, TMEM147, TMEM147-AS1, HAUS5, HAUS5-DT, COX6B1, UPK1A, ENSG00000226510, U2AF1L4, ENSG00000188223, PSENEN, ENSG00000267120, ARHGAP33, APLP1, NFKBID, ENSG00000280194, LRFN3, ENSG00000267786, SDHAF1, SYNE4,
CAPNS1, LINC00665, ZNF567, ENSG00000225975, ZNF790-AS1, ZNF420, AC010632.1, LINC01535, ZNF793, ZNF793-AS1, ZFP30, C19orf33, CATSPERG, AC005625.1, GGN, SPRED3, ACTN4, HNRNPL, SIRT2, NFKBIB, FBXO17, AC011455.6, FBXO27, PAK4, GMFG,
SAMD4B, AC011445.2, RN7SL566P, ZFP36, MIR4530, PLEKHG2, DLL3, EID2B, AC011500.3, EID2, CCNP, PLD3, PRX, SERTAD1, AC010271.2, BLVRB, SPTBN4, LTBP4, ACTMAP, EGLN2, CYP2S1, AXL, CCDC97, LOC105372401, TGFB1,
TMEM91, B9D2, AC011462.4, EXOSC5, BCKDHA, B3GNT8, DMAC2, RPS19, ARHGEF1, RABAC1, GRIK5, ENSG00000289115, POU2F2, ENSG00000254887, MIR4323, DEDD2, ZNF526, ERF, ENSG00000268643, TMEM145, ENSG00000213904, PHLDB3, ZNF575, ZNF576, IRGQ,
SMG9, KCNN4, LYPD5, ZNF112, PVR, MIR4531, CEACAM19, BCL3, BCAM, RELB, ZNF296, NKPD1, KLC3, ERCC2, FOSB, RTN2, PPM1N, OPA3, EML2-AS1, EML2, GIPR, QPCTL, SNRPD2, ENSG00000279407, ENSG00000267395,
SIX5, DMPK, DMWD, MYPOP, NANOS2, CCDC61, MIR769, ENSG00000268401, IGFL4, LOC93429, IGFL1, AC006262.3, HIF3A, PPP5C, CALM3, PPP5D1P, ENSG00000279161, PRKD2, ENSG00000269014, ARHGAP35, NPAS1, ZC3H4, SAE1, MIR3190, MIR3191,
BBC3, CCDC9, AC008532.1, DHX34, ENSG00000288827, NAPA, RN7SL322P, ENSG00000278999, EHD2, NOP53, PLA2G4C-AS1, PLA2G4C, AC011466.1, CARD8, CARD8-AS1, ODAD1, SYNGR4, KDELR1, CYTH2, LOC105372430, SPHK2, RPL18, AC022154.1, DBP, SEC1P,
CA11, MAMSTR, BCAT2, DHDH, GYS1, RUVBL2, LIN7B, PPFIA3, C19orf73, SLC6A16, TEAD2, DKKL1, GFY, FLT3LG, ENSG00000273189, SNORD33, SNORD32A, SNORD34, RCN3, PRRG2, NOSIP, RRAS, CPT1C, ADM5, AC011495.3,
RNU6-841P, LOC105372435, PNKP, TBC1D17, AKT1S1, IL4I1, ATF5, NUP62, MYH14, KCNC3, AC008655.2, POLD1, MYBPC2, ENSG00000289950, JOSD2, SHANK1, AC010325.2, C19orf48P, KLK15, ENSG00000269495, KLK6, KLK8, CLDND2, ENSG00000269403, ENSG00000268267,
SPACA6, ZNF649, ZNF614, ZNF841, ZNF616, PPP2R1A, ZNF610, ZNF880, ZNF528, ZNF528-AS1, ZNF808, ZNF701, ZNF888, ENSG00000269646, ZNF321P, ZNF160, ENSG00000291131, ENSG00000274892, MYADM, CACNG6, NDUFA3, OSCAR, TNNT1, ENSG00000267110, PTPRH,
MIR6803, KMT5C, AC020922.4, COX6B2, ENSG00000267706, TMEM238, UBE2S, ISOC2, SBK2, ZNF579, ZNF524, ZNF865, ZNF784, ZNF581, U2AF2, LINC01864, ZNF787, AC006116.9, ZNF542P, ZFP28, ZFP28-DT, ZNF264, ZNF543, ZNF17, ZNF772,
ENSG00000268163, ENSG00000268266, ZNF419, ENSG00000268107, ZNF773, ZNF550, ZNF134, TPRG1LP1, ZNF551, ENSG00000269026, ENSG00000268750, ZNF814, ZSCAN1, ZNF135, ZNF329, A1BG-AS1, ZNF446, AC012313.7, ZBTB45, FAM110C, SH3YL1, ACP1, ALKAL2, ENSG00000228643, TMEM18
